microRNA set: positive regulation of growth
Species: Homo sapiens
Database: miEAA, miRPathDB GO Biological process mature

microRNAs (34):
hsa-miR-101-3p, hsa-miR-4800-3p, hsa-miR-33b-5p, hsa-miR-200b-3p, hsa-miR-199b-5p, hsa-miR-145-5p, hsa-miR-125b-5p, hsa-miR-204-5p, hsa-miR-205-5p, hsa-miR-1-3p, hsa-miR-200c-3p, hsa-miR-199a-5p, hsa-miR-34a-5p, hsa-miR-133b, hsa-miR-181a-5p, hsa-miR-185-5p, hsa-miR-199a-3p, hsa-miR-126-3p, hsa-miR-27a-3p, hsa-miR-451a, hsa-miR-140-5p, hsa-miR-196b-5p, hsa-miR-625-3p, hsa-miR-184, hsa-miR-1-5p,
hsa-miR-214-3p, hsa-miR-146a-5p, hsa-miR-296-5p, hsa-miR-448, hsa-miR-206, hsa-miR-21-5p, hsa-miR-9-5p, hsa-miR-125a-5p, hsa-miR-200a-3p
